# LINC01312

Organism: Homo sapiens
Source: Enrichr library lncHUB lncRNA Co-Expression
Set type: genes whose expression correlates most with the named gene across public RNA-seq samples
Resource: https://amp.pharm.mssm.edu/lnchub/

Genes (100):
ABCC1, ADAMTSL4, AKAP12, ALDH3B1, ALG3, ANGPTL5, ATF1, ATN1, ATP2A2, ATP2B1, AVPI1, BDNF, BRD4, BRIX1, C5orf34, CARD14, CD248, CD55, CDKN2A, CEBPB, CHML, CKS1B, COA6, CPS1, CT83,
CTSL, CYP24A1, CYP4F11, DAW1, ECT2, ERGIC2, FSTL4, FURIN, FZD10, GNRH2, GORASP2, GPRC5A, HDAC7, HDGF, HROB, IGF2BP3, INSL4, KCMF1, KIAA0319, KIF18A, KMO, KYNU, LDHA, LGSN, LTBR,
MAFK, MALSU1, METTL21A, MRPL3, MSLN, MSLNL, MTHFD2, MUC5B, NEIL3, OPN3, OSMR, OTX1, PDE4D, PGD, PIP5K1A, PLA2G4A, PLEKHG2, PPTC7, PRKCI, PSG3, PSG4, PTGES, PTP4A1, PTX3, RAB5IF,
RASSF9, RHOF, RHOV, RIMKLB, RSPO3, SACK1A, SIK1, SIK1B, SINHCAF, SLC16A14, SLC30A6, SLC45A4, SLC6A14, SPATA32, SRXN1, TACC2, TCF21, TESC, TFG, TGIF2-RAB5IF, TMEM120B, TMEM39A, TXNRD1, WT1, ZNF503
